Organism: Schizosaccharomyces pombe
Source: PomBase single-locus phenotype annotations

Genes whose perturbation gives this phenotype (7):
- dhc1 (dynein heavy chain, minus-end directed microtubule motor Dhc1): dhc1delta (deletion, microscopy) PMID:17561805
- klp5 (kinesin-8 family plus-end directed microtubule motor Klp5): klp5delta (deletion, microscopy) PMID:31427431
- mal3 (microtubule-binding protein Mal3): mal3delta (deletion, microscopy) PMID:17561805
- ndc80 (protein Ndc80): ndc80-NH12 (amino_acid_mutation, Not assayed or wild type, microscopy) PMID:23427262
- dis1 (TOG/XMAP215 microtubule plus end tracking polymerase Dis1): dis1delta (deletion, microscopy) PMID:31427431
- dlc1 (dynein light chain Dlc1): dlc1delta (deletion, microscopy) PMID:17561805
- csi1 (protein Csi1): csi1delta (deletion, microscopy) PMID:23166349

Phenotype: increased duration of mitotic anaphase A
A cellular process phenotype in which the duration of progression through anaphase A of mitosis is longer than normal. Anaphase A is the mitotic cell cycle phase during which the kinetochore microtubules shorten as chromosomes move toward the spindle poles.
Identifier: FYPO:0001846
Synonyms: increased duration of anaphase A during mitotic cell cycle; increased duration of mitotic anaphase A during vegetative growth; increased duration of mitotic anaphase A progression; prolonged mitotic anaphase A
Parent terms: is a increased duration of mitotic anaphase
